GO term: glucose-6-phosphate dehydrogenase activity
Species: Xenopus laevis
Database: Gene Ontology annotations
Description: Catalysis of the reaction: D-glucose 6-phosphate + NADP+ = D-glucono-1,5-lactone 6-phosphate + NADPH + H+.
Identifier: GO:0004345
Synonyms: 6-phosphoglucose dehydrogenase activity; D-glucose 6-phosphate dehydrogenase activity; G6PDH; glucose 6-phosphate dehydrogenase (NADP) activity; glucose-6-phosphate 1-dehydrogenase activity; NADP-dependent glucose 6-phosphate dehydrogenase activity
Parent terms: is a oxidoreductase activity, acting on the CH-OH group of donors, NAD or NADP as acceptor
Aspect: molecular function
Evidence codes: IEA electronic annotation

Genes annotated directly (3):
- g6pd.L (glucose-6-phosphate dehydrogenase L homeolog): enables, IEA
- h6pd.L (hexose-6-phosphate dehydrogenase (glucose 1-dehydrogenase) L homeolog): enables, IEA
- h6pd.S (hexose-6-phosphate dehydrogenase (glucose 1-dehydrogenase) S homeolog): enables, IEA
